# abnormal upper motor neuron morphology

Organism: Homo sapiens
Source: Harmonizome dataset HPO Gene-Disease Associations
Set type: phenotype
Association: gene-phenotype associations by mapping disease genes to disease phenotypes
Measurement: association by data aggregation

Any structural anomaly that affects the upper motor neuron. (Human Phenotype Ontology, HP_0002127)

Genes (9):
ALS2, SETX, TREM2, GBE1, PNPLA6, POLR3A, SIGMAR1, TYROBP, MATR3

Link: http://compbio.charite.de/hpoweb/showterm?id=HP:0002127
